CLIC4 (Homo sapiens): relations recorded in MSigDB transcription factor motif sets

CLIC4 has its expression controlled by CEBPA; ESRRA; HLF; SOX9; TCF3.